# 430 min post first-cleavage Ce

Organism: Caenorhabditis elegans
Source: WormBase development annotations

The time period encompassing the 430th minute post first cleavage at 20 Centigrade with respect to Sulston's lineage tree.

Genes expressed at this stage: WBPaper00040986 (56):
- lsy-27 (Zinc finger protein lsy-27)
- F21D5.9 (C2H2-type domain-containing protein)
- C50F7.5 (Basic proline-rich protein)
- unc-130 (Forkhead box protein unc-130)
- ttx-3 (LIM/homeobox protein ttx-3)
- nhr-171 (Nuclear receptor domain-containing protein)
- madf-10 (MADF domain-containing protein)
- sup-37 (C2H2-type domain-containing protein)
- ceh-43 (Homeobox domain-containing protein;Homeobox protein ceh-43)
- nhr-23 (Nuclear hormone receptor family member nhr-23)
- mab-5 (Homeobox protein mab-5)
- attf-4 (AT hook-containing protein attf-4)
- rad-54.L2 (Helicase ARIP4;Helicase ATP-binding domain-containing protein)
- elt-6 (Transcription factor elt-6)
- zip-8 (bZIP transcription factor 8)
- tps-2 (Alpha,alpha-trehalose-phosphate synthase;Trehalose-6-phosphate phosphatase C-terminal domain-containing protein)
- glp-1 (glp-1/Notch intracellular domain)
- cnd-1 (Neurogenic differentiation factor 1)
- nhr-69 (Nuclear hormone receptor family member nhr-69)
- R144.3 (C2H2-type domain-containing protein)
- nfyb-1 (Nuclear transcription factor Y subunit nfyb-1)
- ama-1 (DNA-directed RNA polymerase II subunit RPB1)
- elt-1 (GATA-type domain-containing protein;Transcription factor elt-1)
- dsl-1 (Delta-like protein dsl-1)
- dhhc-10 (Palmitoyltransferase)
- egl-5 (Homeobox protein egl-5)
- lin-26 (Transcription factor lin-26)
- eor-1 (C2H2-type domain-containing protein;Zinc finger protein)
- ceh-6 (Homeobox protein ceh-6)
- cep-1 (Transcription factor cep-1)
- nhr-68 (NR LBD domain-containing protein;Nuclear hormone receptor family member nhr-68)
- fkh-4 (Forkhead box protein fkh-4)
- swsn-7 (ARID domain-containing protein;SWI/SNF chromatin remodeling complex subunit swsn-7)
- pal-1 (Homeobox protein pal-1)
- saeg-2 (Suppressor of activated egl-4 protein 2)
- die-1 (C2H2-type domain-containing protein)
- pgp-3 (Multidrug resistance protein pgp-3)
- nhr-25 (Nuclear hormone receptor family member nhr-25)
- tbx-8 (T-box transcription factor tbx-8)
- ceh-16 (Homeobox protein engrailed-like ceh-16)
- cdc-5L (Cell division cycle 5-like protein)
- moe-3 (CCCH-type zinc finger protein moe-3)
- mnm-2 (Zinc finger protein mnm-2)
- lin-39 (Homeobox protein lin-39)
- sdz-28 (BTB domain-containing protein)
- egl-27 (Egg-laying defective protein 27;GATA-type domain-containing protein)
- myrf-2 (Myelin regulatory factor homolog 2, N-terminal)
- pha-4 (Defective pharyngeal development protein 4)
- rbm-26 (C3H1-type domain-containing protein;RRM domain-containing protein)
- ceh-21 (Homeobox protein ceh-21)
- C25D7.10 (TPT domain-containing protein)
- ceh-41 (Homeobox domain-containing protein)
- gadr-1 (pseudo)
- alr-1 (Homeobox ARX homolog alr-1)
- ges-1 (Gut esterase 1)
- nhr-49 (NR LBD domain-containing protein;Nuclear hormone receptor family member nhr-49)

Identifier: WBls:0000541
Parent terms: is a occurrent; is a C. elegans life stage occurring during 1.5-fold embryo; part of 1.5-fold embryo Ce
